Disease: Urticaria
Species: Homo sapiens
Database: DisGeNET, curated associations
UMLS: C0042109
Class: Disease or Syndrome

Associated genes (16):
- HLA-DRB1 (major histocompatibility complex, class II, DR beta 1): score 0.43; CTD; 1 papers
- HLA-DQB1 (major histocompatibility complex, class II, DQ beta 1): score 0.40; CTD; 1 papers
- IL1B (interleukin 1 beta): score 0.33; CTD; 1 papers
- ALOX5 (arachidonate 5-lipoxygenase): score 0.32; CTD; 1 papers
- IL18 (interleukin 18): score 0.32; CTD; 1 papers
- TNF (tumor necrosis factor): score 0.32; CTD; 3 papers
- ALB (albumin): score 0.31; CTD; 1 papers
- FCER1A (Fc epsilon receptor Ia): score 0.31; CTD; 2 papers
- HLA-DPB1 (major histocompatibility complex, class II, DP beta 1): score 0.31; CTD; 1 papers
- GSTM1 (glutathione S-transferase mu 1): score 0.30; CTD; 1 papers
- HNMT (histamine N-methyltransferase): score 0.30; CTD; 1 papers
- ICAM1 (intercellular adhesion molecule 1): score 0.30; CTD; 1 papers
- MPO (myeloperoxidase): score 0.30; CTD; 1 papers
- SELE (selectin E): score 0.30; CTD; 1 papers
- TGFB1 (transforming growth factor beta 1): score 0.30; CTD; 1 papers
- VCAM1 (vascular cell adhesion molecule 1): score 0.30; CTD; 1 papers
